Jervell and Lange-Nielsen syndrome
Homo sapiens, GenCC gene-disease validity submissions

Identifier: MONDO:0002441

Genes (1):
- KCNQ1 (potassium voltage-gated channel subfamily Q member 1): definitive (autosomal recessive, ClinGen) PMID:9020846 PMID:11223304
